Phenotype: normal protein level during meiosis
Species: Schizosaccharomyces pombe
Database: PomBase single-locus phenotype annotations
Description: A cell phenotype in which the amount of protein measured in a cell during one or both meiotic nuclear divisions is normal (i.e. indistinguishable from wild type). Total protein or a specific protein may be affected.
Identifier: FYPO:0004634
Synonyms: normal cellular protein level during meiosis; normal protein level during meiotic nuclear division
Parent terms: is a normal protein level

Genes whose perturbation gives this phenotype (2):
- mes1 (protein Mes1): mes1delta (deletion, Western blot assay) PMID:15791259
- sid4 (SIN component scaffold protein Sid4): sid4-SA1 (amino_acid_mutation, Not assayed or wild type, Western blot assay) PMID:24838944
